GO term: C21-steroid hormone biosynthetic process
Species: Gallus gallus
Database: Gene Ontology annotations
Description: The chemical reactions and pathways resulting in the formation of C21-steroid hormones, steroid compounds containing 21 carbons which function as hormones.
Identifier: GO:0006700
Synonyms: C21-steroid hormone anabolism; C21-steroid hormone biosynthesis; C21-steroid hormone formation; C21-steroid hormone synthesis
Parent terms: is a C21-steroid hormone metabolic process; is a hormone biosynthetic process; is a steroid hormone biosynthetic process
Child terms with annotated genes: aldosterone biosynthetic process (1)
Aspect: biological process
Evidence codes: IBA biological aspect of ancestor; IEA electronic annotation

Genes annotated directly (5):
- CYP27C1 (cytochrome P450 family 27 subfamily C member 1): involved in, IBA
- CYP24A1 (cytochrome P450 family 24 subfamily A member 1): involved in, IBA
- CYP11A1 (cytochrome P450 family 11 subfamily A member 1): involved in, IBA; IEA
- STAR (steroidogenic acute regulatory protein): involved in, IEA
- CYP27A1 (cytochrome P450 family 27 subfamily A member 1): involved in, IBA

Further genes annotated to more specific terms (1):
- CACNA1H (calcium voltage-gated channel subunit alpha1 H)
